# NDN (necdin, MAGE family member)

Organism: Homo sapiens
Source: RegNetwork

Targets (13):
- ARSL (arylsulfatase L)
- E2F1 (E2F transcription factor 1)
- E2F4 (E2F transcription factor 4)
- HIF1A (hypoxia inducible factor 1 subunit alpha)
- HNRNPU (heterogeneous nuclear ribonucleoprotein U)
- IL1A (interleukin 1 alpha)
- NDN (necdin, MAGE family member)
- NGFR (nerve growth factor receptor)
- NUBP1 (NUBP iron-sulfur cluster assembly factor 1, cytosolic)
- NUCB1 (nucleobindin 1)
- NUCB2 (nucleobindin 2)
- PJA1 (praja ring finger ubiquitin ligase 1)
- TP53 (tumor protein p53)
